microRNA set: mature chylomicron (GO:0034359)
Species: Mus musculus
Database: miEAA, GO Annotations indirect mature

microRNAs (1):
mmu-miR-122-5p
